# ZKSCAN2 (zinc finger with KRAB and SCAN domains 2)

Organism: Homo sapiens
Source: ChEA3 tissue library, endocrine glands
Content: genes co-expressed with the factor in samples of this tissue

Co-expressed genes (300):
CREB1, PARG, HAPSTR1, RP11-104G3.2, RP11-504P24.3, RBBP4P2, EIF2AK3, TPTE2P5, ZNF518A, SPOPL, JRK, SEC22B, RP11-295P9.13, USP3, ZCCHC18, MIPEPP3, RP11-27I1.4, PDPK1, AF011889.5, OR2C3, CFAP47, STAC3, ALX3, ANKRD18A, ZBTB32,
RP11-419C5.2, CCDC150P1, BMS1P4, PTCHD3P1, ZNF512, ACSM5P1, NUDT3, AC092835.2, INHCAP, IQCH, ST7, PPP1R2, SUGT1, OR2A9P, PDPR, MICE, ENPP7P4, SYNM, KIF28P, OR2A1, RP11-815J4.6, RP11-206L10.8, PRB3, RP11-1023L17.1, RP11-611O2.3,
TMEM260, ZRANB1, RPS21P4, ALG1L2, CSNK1G1, ANKRD18DP, AC098826.5, BMS1, TAOK1, ZNF705EP, RP13-33H18.1, RPSAP41, SPINK7, TRPC5OS, RP11-403I13.4, HCG27, RP11-403F21.4, COCH, SSPN, PDXDC1, NKAPP1, AC007875.2, MRPL35P3, CTD-2547E10.6, RP11-903H12.5,
SCAMP1, RP11-382B18.5, DDN, KLRA1P, RCN1P2, RP11-495P10.10, RP11-266K4.1, BP-2171C21.2, BMS1P3, RNY4P13, PARGP1, RNF2P1, GUCY2C, MMP12, TEX21P, PDPK2P, RP11-303G3.6, RP3-465N24.5, RP5-937E21.8, RP11-794P6.2, ENPP7P1, TMED11P, PCBP2, ANKRD62P1, VXN,
KIZ, ZNF267, XX-FW81066F1.2, AC010547.9, ADAM7, STRIP1, H3P4, PGBD4P3, DEFB109D, PFN1P6, CFAP99, CXorf51B, PPP1R2B, ULK4P1, AC005779.2, ZNF705A, DEFB109A, CYP4F25P, RP11-141C7.2, RP11-23J9.7, MED28P7, SLC25A24P1, RP11-73B2.6, DEFB109B, CDIPTOSP,
RP11-23J9.6, XXBAC-BPG32J3.20, RP11-84A14.6, MCHR2, RP11-402G3.3, RP1-172N19.1, RP11-146B14.1, FAM236A, CCDC179, CAPN3, RP11-322N21.2, TDH, RP11-15B24.3, NBPF5P, RP11-369J21.13, ZNF337, CALML3, RP11-343C2.7, SVIL2P, PPP1R2P1, AC096579.13, AGO2, GS1-114I9.3, RP11-77K12.5, C16orf82,
BMS1P21, CH17-472G23.1, KIAA0040, TSSK1B, HSFY2, PRSS51, PARP4P3, RP11-106M3.2, REP15, C20orf204, POLR1HASP, CTD-2313N18.7, TRBV27, RP11-402G3.5, CTD-2285G11.1, TBC1D14, FBXL22, PFN1P8, LA16C-306E5.2, RP11-119D9.4, CD99P1, CTD-2666L21.1, CUL5, ATE1OSP, ACOT6,
UGT2B17, LDC1P, RNASE11, RP11-204M4.2, TP53TG3, ENPP7P3, AC023908.1, SAA2-SAA4, CATSPERZ, TUBA3C, PRKG1, H3-4, RP11-248C1.3, ANKRD20A4P, RP11-236F9.2, RP5-905H7.10, AC027682.1, RP11-249L12.1, CHSY3, AC243790.1, CCPG1, GREP1, OR6E1P, RP11-55J15.2, AC009120.3,
CLDN34, MGAM, RPL23AP1, XX-CR54.1, RP11-508N22.9, RP11-551L14.8, RP11-141C7.5, MLEC, NOL10, ULK4P2, POLDIP2, TMF1, TSSK2, RP11-1223D19.2, CDR1, RP11-262H14.11, FXYD6-FXYD2, TRGV2, INPP5A, RP11-322E11.6, GPN1, RP11-392E22.5, MT1X, ZNF608, DCAF8L2,
AC093724.2, AC090958.5, OR10R2, AMOTL1, SLC30A5, AC213203.1, RP11-96L14.8, RP11-104H15.12, GS1-259H13.13, RP11-50E11.2, CSPG4P11, ANTXRL, IFITM4P, OFD1P6Y, AMMECR1L, CASP8AP2, MAL2, CR848007.2, SERTM2, PLGLB2, PFN1P3, SMURF2P1, RP11-213G2.1, RP11-702H23.2, FAM91A1,
ERLEC1P1, BMS1P7, SUV39H1, ZP3RP, IFNG, TEX12, ANKRD20A2P, PPP1R2P2, TTC36, HMGB1P35, MBL1P, PDZK1P1, RP11-645C24.4, RP4-777O23.3, MAFA, SDHAP1, ITPRIPL2, PRICKLE2, PFN1P4, RNASE2, SORD2P, AGAP7P, NEURL4, ADAM5, XXBAC-BPG181B23.6,
R3HDM2, LMAN1L, TRGV3, AC007272.3, RP11-123K3.4, PGA5, KCNJ10, CSPG4P10, NBPF4, TUBA3D, OR10R3P, RP11-403P17.5, AGAP5, YTHDF3, RP11-368M16.7, TTC4P1, IGHE, C16orf46, C5orf67, CTD-2134P3.2, RNASE4, PRM2, ASCL5, UBXN8, ANTXRLP1
